Curated Gene Ontology annotations of one organism
Evidence codes: ISS sequence or structural similarity

CCR6 chemokine receptor binding (molecular function, GO:0031731)
- DEFB1 (Beta-defensin 1): enables, ISS

NADH dehydrogenase (ubiquinone) activity (molecular function, GO:0008137)
- MT-ND4L (NADH-ubiquinone oxidoreductase chain 4L): enables, ISS

identical protein binding (molecular function, GO:0042802)
- DEFB1: enables, ISS

receptor antagonist activity (molecular function, GO:0048019)
- ASIP (Agouti-signaling protein): enables, ISS

type 1 melanocortin receptor binding (molecular function, GO:0070996)
- ASIP: enables, ISS

cell surface (cellular component, GO:0009986)
- MBL2 (Mannose-binding protein C): located in, ISS

extracellular region (cellular component, GO:0005576)
- DEFB1: located in, ISS
- CAMP (Cathelicidin antimicrobial peptide): located in, ISS
- MBL2: located in, ISS
- ASIP: located in, ISS

membrane (cellular component, GO:0016020)
- DEFB1: located in, ISS

microvesicle (cellular component, GO:1990742)
- DEFB1: located in, ISS

mitochondrial inner membrane (cellular component, GO:0005743)
- MT-ND4L: located in, ISS

plasma membrane (cellular component, GO:0005886)
- MC1R (Melanocyte-stimulating hormone receptor): located in, ISS

respiratory chain complex I (cellular component, GO:0045271)
- MT-ND4L: part of, ISS

sperm midpiece (cellular component, GO:0097225)
- DEFB1: located in, ISS

symbiont cell surface (cellular component, GO:0106139)
- MBL2: is active in, ISS

vesicle (cellular component, GO:0031982)
- CAMP: located in, ISS

calcium-mediated signaling (biological process, GO:0019722)
- DEFB1: involved in, ISS

defense response to Gram-negative bacterium (biological process, GO:0050829)
- DEFB1: involved in, ISS

defense response to Gram-positive bacterium (biological process, GO:0050830)
- DEFB1: involved in, ISS

melanin biosynthetic process (biological process, GO:0042438)
- ASIP: involved in, ISS

negative regulation of adenylate cyclase-activating G protein-coupled receptor signaling pathway (biological process, GO:0106072)
- ASIP: involved in, ISS

neutrophil activation (biological process, GO:0042119)
- CAMP: involved in, ISS

positive regulation of flagellated sperm motility involved in capacitation (biological process, GO:0060474)
- DEFB1: involved in, ISS

Organism: Trachypithecus obscurus
